Gene set: GOBP_REGULATION_OF_PROTEIN_FOLDING
Species: Mus musculus
Database: MSigDB 2026.2.Mm, GO biological process
Description: regulation of protein folding
Exact source: GO:1903332

Members (15):
- Pdcd5 (programmed cell death 5)
- Naa10 (N(alpha)-acetyltransferase 10, NatA catalytic subunit)
- Pdia3 (protein disulfide isomerase associated 3)
- Hdac4 (histone deacetylase 4)
- Hspa8 (heat shock protein family A (Hsp70) member 8)
- Dnajb2 (DnaJ heat shock protein family (Hsp40) member B2)
- Bag5 (BCL2-associated athanogene 5)
- Dnajb1 (DnaJ heat shock protein family (Hsp40) member B1)
- Pdcl (phosducin-like)
- Grn (granulin)
- Snrnp70 (small nuclear ribonucleoprotein 70 (U1))
- Pofut2 (protein O-fucosyltransferase 2)
- Pdcl3 (phosducin-like 3)
- Mettl21a (methyltransferase 21A, HSPA lysine)
- Pdia4 (protein disulfide isomerase associated 4)
